COV413B
Homo sapiens, Harmonizome dataset Klijn et al., Nat. Biotechnol., 2015 Cell Line Gene Expression Profiles

cell line derived from ovary (Klijn et al., Nat. Biotechnol., 2015)

Set type: cell line
Association: gene-cell line associations by differential expression of gene across cell lines
Measurement: gene expression by RNA-seq

High expression (514):
OGFRL1, DGKH, SPDL1, UGCG, ZNF462, PRC1, EEF1D, MRRF, CLDN1, PRC1-AS1, ERCC6L2, RARS1, TEX10, TARBP2, HMOX1, BOD1, PRDM11, RBM22, FPGS, PEAR1, LARP1, SUFU, TLCD4-RWDD3, PRICKLE1, RTEL1,
NPM1, PRXL2C, MSL3, RC3H2, PHF19, TLCD4, TUBA8, GEMIN5, HABP4, PDCL, NTMT1, NOC4L, LYPD1, TCOF1, GPR39, LARP1B, GDPGP1, MED7, HOXA5, LSM11, NISCH, ARHGAP29, UNC45A, PSMB7, PROSER2,
PRPF4, CCHCR1, IQGAP1, RRP9, TUBGCP4, GMNN, MFAP1, INVS, CDC34, DUS3L, ZNF483, TRMO, MRS2, CUEDC2, REC8, TSC22D2, HBEGF, RNF20, GPRIN1, ACTR1A, TAMM41, CKS2, KMT2A, MEIOC, SUSD1,
CCN2, ZBTB9, WWC1, NELFE, ACTG1, SRGAP1, PLK2, ASB6, ECT2, G3BP1, TTC1, PTPN14, HAUS2, EEF1A2, ECPAS, ZNHIT6, TRIM8, RPP30, RFK, PARD3, ZNF774, STK25, FARP1, ZNF346, E2F3,
POLE3, YY1, LOC100129034, DDX41, CIB1, DNAJC25, GTF2F1, VPS33B, NAT9, BICD2, ZNF782, NDST1, ZNF281, TTC23, FURIN, COL4A2, RABEPK, DNM2, SMC2, DDX18, ZNF618, SECISBP2, AJUBA, MPST, DCAF4,
JRK, SIM2, HNRNPAB, RNASEH2A, YJU2, ZNF670-ZNF695, TFRC, GABPB1, B4GALT7, HEATR1, TMEM245, GEMIN2, FBXO22, FBXO22-AS1, PTGES2, RAD54L, TPK1, FAM120AOS, RABGGTB, SMPD4, DBN1, DHCR24, ADAMTS13, ZSCAN12, TIMM10, MACROD2,
NPR1, NUP153, SPTLC1, PNN, MEX3D, SCAMP4, NDUFA8, HDGFL2, RBM18, FTH1, ZC3H3, FABP3, TM2D3, QTRT2, BID, ASRGL1, WHAMM, PKN3, TEAD4, BOP1, ARPC5L, AOPEP, UXS1, OBSCN, NEK6,
NME6, ARHGEF28, NSD1, SEMA3F, ESS2, ZNF512B, FKBP15, SLC60A2, FBXW2, IPPK, HACL1, NCBP1, BTD, M1AP, HEXIM2, FGF18, HOXA-AS3, NPEPL1, PAWR, ZSCAN20, ADRM1, ANKLE2, C15orf62, TNFSF10, ANP32B,
UTP25, FANCC, ASB7, IGDCC4, OTUB2, HOXA3, TMEM44, HRH1, CCDC50, ZNF695, MAP3K1, APBA3, EIF3G, SLU7, HYAL2, FBLIM1, TMEM43, ARPP19, DNAJB12, MAP2K2, SPOCK2, DHX37, HMGXB3, RMDN3, PSMD6,
NELFCD, PEX26, PGM2L1, RAPGEF3, AKR1B1, MLLT1, PTGR1, DPH2, FKTN, CEBPD, POLR2F, ACO1, ZNF669, EXOSC4, REXO4, POP7, STX16-NPEPL1, RPL30, RPS27A, SUGT1, RBPMS, GPR156, MIR1307, NHP2, DEK,
INIP, NGRN, SPINDOC, SERPINB9, ST6GALNAC6, SEC61B, TIGD6, VCAN, RILPL1, TMEM205, CPSF1, SF3A2, ILF3, C1orf50, IER5L, EBNA1BP2, RACK1, TSTD2, OLFML2A, QPRT, LOC100128979, THOP1, WNT2B, ZNF732, SPIN1,
DCAF1, KIRREL1, PAX8, PTGS1, WDR74, TPM1, NOP16, MYH9, UNG, ZNF510, RABGAP1, ZYX, WDR53, KCTD1, MRPL11, NANS, SGTA, TRIM32, ATP6V1G1, PUF60, KCTD17, HOXB3, ANKRD33B, WDR46, PROSER2-AS1,
RBM19, FLVCR2, TTBK2, ZSCAN29, CRLS1, VANGL2, PANK3, ESCO2, DNAJC17, CBARP, GTF2E1, BLM, RTEL1-TNFRSF6B, ZNF414, MCRS1, TRIP10, TRIM41, SLC71A2, MACF1, COLQ, GAPVD1, CHST15, ZNF367, CCDC86, AS3MT,
PTPRB, UHRF1, CDK9, PDGFB, CACTIN, CHAF1A, QTRT1, SLC7A5P1, ZNF326, THYN1, TP53BP1, PDLIM7, PML, VPS18, PUS1, CD320, GMEB2, XAB2, BCL2L1, PARPBP, NOL12, XRCC3, PFDN1, IRAK2, MAGOH,
HNRNPU, DCLRE1B, HERC2, SH3BP4, DHX16, DNM1, RIF1, FZD2, RSRC2, CLINT1, FUS, CRIM1, SNRPC, SNF8, TMEM121, CDC37, GNL2, SETD2, CDIPT, LCMT2, RFC5, ZNRD2, NFKBIL1, SIVA1, METTL6,
METTL1, GLS, UCP2, DOCK4, SMG1, PHF2, CMSS1, ZNF592, SLC25A41, POGLUT2, BAP1, BIN1, AHCTF1, ZNF496, PSMD9, ALAS1, RAD23B, PICK1, CGAS, THAP4, FOSL2, UBC, C12orf75, FES, SLC2A8,
TRNT1, CHSY1, BRPF1, TOP3B, RPS14, BORCS7-ASMT, IKBKE, TGFB1I1, CCDC137, PLEKHA1, SLC2A6, MTBP, IGFBP4, LY6K, CRY1, EPAS1, RAB3B, TSPAN14, MIR1915HG, MIR1181, AMDHD2, ORC3, COA7, PHC3, SLMO2-ATP5E,
PGRMC2, ALG14, SDHAP3, TLCD3B, DNAH2, DNAJC7, SLC48A1, TIGD5, MRPL54, SLF2, CD2BP2, MRPL47, TOE1, SPON1, DAZAP1, ATRIP, RPL26L1, ECE2, UBXN7, CDC26, VIRMA, NCEH1, OAZ3, STAT1, MTMR10,
PADI2, DCTN4, LOC100288181, MRGBP, PTPDC1, GAR1, UBXN1, CDK5RAP2, ASF1B, VTI1A, MEIOB, DRC8, TBR1, NDUFB7, GNB1L, UMPS, DENR, RBM7, BOC, LASP1, CAND2, CARD10, SHISA5, SEMA4B, GRK6,
MAPKAP1, LRSAM1, RPL14, CWF19L1, WDR73, CYP1B1, DCTPP1, ZNF426, INO80B, CNDP2, FADS1, TMEM184B, BFAR, LCMT1, HINFP, PQBP1, ACTRT3, LSG1, PRICKLE2, POC1A, RNF157, GPKOW, RRP12, CLCF1, ZBTB6,
STK32C, SIMC1, RPL35, RPL8, TOMM22, TUFT1, RBMS2, ANKRD19P, MRPL15, UQCR11, LMAN2, COPS2, ZNF236

Low expression (1035):
BACH1, C19orf73, LOC389247, ZBED5-AS1, PTOV1-AS1, IQCH, TMEM107, SNORD118, MT-TS1, ZNF513, OVOL3, CCZ1, ALDH9A1, DHRS11, SEPSECS-DT, MIOS, RAB28, KCTD18, KIAA1614, PPM1N, HADHA, MOB4, PITPNA-AS1, TMEM50B, COX19,
CHRNA10, RSPH3, KLHL20, PGBD3, INAFM1, TYW5, COP1, USO1, HNRNPH3, PDE5A, VRK3, AGBL5, DNPEP, PRPSAP2, H4C16, SMG7, EXOSC6, NPPA, RUFY2, GMEB1, UMAD1, ACP4, MCM3AP-AS1, EDEM3, TSG101,
SMDT1, CWC22, RAB10, SLAIN2, NF2, CCDC121, FAM20B, IFT20, MYO18A, PGM5P2, RABGAP1L, TMEM191A, DMAC2L, MIR573, PUM2, ABCC11, DQX1, PWP2, STX6, C1QTNF9B, STK16, MRPS14, FHIP1B, PITHD1, IRX5,
SEPTIN1, ATP6V1C2, TIPRL, DNAJC27, DNAJC27-AS1, TMEM106B, NT5C1B, IGFLR1, GLB1L, LOC100134368, SCYL3, GGNBP2, RUFY3, DDX1, UNC119, NAPA-AS1, PMS2CL, VPS4A, DEPDC5, AKTIP, WSB1, TADA1, WBP11P1, CRELD2, TRMT10B,
DRC3, ZBED5, UHMK1, GABARAPL2, LIAS, LINC00324, BORCS5, MTX2, STX12, MT-TD, MISFA, WFIKKN1, GFI1, ITSN2, HLCS, GLG1, C2orf69, CCDC175, CCT6B, PDIA6, SLC8A2, GOSR1, RHOT1, CNOT9, SWT1,
TAS1R3, PRMT9, SNORD4A, DNAJB7, SPATA2L, NIF3L1, C1QTNF3-AMACR, MT-TA, ETFRF1, ABCA12, CIRSR, ATRAID, AP1G1, CENPBD2P, LILRB3, NCOA1, NDEL1, RIBC1, ZFAND2B, NAPG, CD99P1, SLC17A7, SPTY2D1, LRRC37BP1, HDIP1,
SIRT3, ELOA-AS1, ZNF624, PMS2, SNORD42B, CRNDE, SDHC, ZNF575, SNORD42A, AMACR, MT-TN, FOXD2, SNORD14A, PPM1A, MAN2B2, LOC100506634, DPY19L1P1, CFAP298, UBXN2A, PSMA1, HADHB, LIN7B, CNPPD1, SCARNA9, ZFAND2A,
ARLN, FAM220A, LOC100507554, SRD5A3, MTMR7, MIR616, RDH14, METTL4, VPS37A, TMEM88, TCF25, LOH12CR2, GPN1, CDC42, PITPNA, ACP1, PGAP2, MCM3AP, COQ8B, NDUFS1, ADCY10, PIGP, LOC100130746, ARID4A, CFAP410,
UPK2, MUSTN1, NDUFC1, CARS1, POTEF, IDH1, LINC01134, NUCB2, TBC1D5, CBX3P2, CBFB, CHADL, TAF1L, UBN1, ELMOD2, HP1BP3, TNFSF4, ETV2, TMEM131, CTNNBIP1, JKAMP, ARFIP1, PPP6R2, ALKBH5, VMO1,
NT5C1B-RDH14, GLTPD2, SOS2, ZSCAN32, ZNF12, CALM3, EXOC3L1, PIGY, PCOTH, PDCD6IP, SMG7-AS1, KIAA1328, VAMP4, EIF2B4, RRP8, ARID3C, WAC-AS1, RAB33B, ZCWPW2, PBLD, SP3, LDLRAD1, XKR9, RWDD4, CMAS,
RAB4B, CLDND2, GTF3C3, TMEM218, ZNF174, ZNF596, FAM76A, ANKZF1, PHLDB3, NBR2, PAFAH2, NBPF3, LOC644936, PIGC, IDH1-AS1, NPHP3-ACAD11, VCPKMT, CAPN11, UBB, LDHAL6A, ERO1A, SIRT1, SDCBP2-AS1, DHRS2, AKR7A3,
CENPC, PPP1R15B, VAMP2, RGS9BP, KIAA2013, RPL23AP53, ECT2L, ZBED6, CHRNE, TAS2R14, NOXO1, PSMA3-AS1, UVSSA, URB1-DT, NSRP1, DONSON, METTL21A, PRG4, ZNF473, ITPKC, HSP90B3P, AMZ2P1, PLEKHA3, GORAB, MIA-RAB4B,
HIBCH, KIAA0232, CHEK2, NEIL2, LOC100507557, LOC100129033, MCEE, TZMP1, LOC100507577, RCHY1, MAP1LC3B2, CLASP2, H4C3, ARPC5, LINC01128, HMGCL, USP46-DT, TERF2IP, LOC148413, CLUL1, MAST3, CIMIP2B, SNORD51, LOC286437, ABHD3,
UQCR10, PRIMPOL, ERVK13-1, CDPF1, INKA2, MORC3, PPP5D1P, RANBP10, IST1, TMEM175, TOR1AIP1, NDUFA6-DT, WIPI2, BRAT1, LOC100506730, TRMT1L, RPA2, SIRPB2, FLACC1, EML2, MIB1, PLGRKT, RBAK, IL10RB, AKR7A2,
ING2, PRH1-PRR4, PTPN7, MIR4321, TIMM10B, IQCN, SIAH1, COL4A3, ORMDL1, TSEN15, NLRC4, LMOD1, FBXL5, C11orf65, RHCE, CRLF3, LONP2, PIGN, MT-TW, GYS1, SYNGR3, RABL2B, ST20-AS1, C5, TRAPPC11,
ADAMTS4, FOXD2-AS1, GRID2IP, PFKL, CUL3, SLC30A3, SLC10A7, DNAJC10, SUSD2, MED11, TXNL4B, DCAF10, GTF2H5, WASHC1, LOC100506023, LOC100507462, CCSAP, MNT, TRIM54, COG8, ENTPD3-AS1, ERAL1, TRAM2-AS1, CREG1, NMRK1,
PPP2R1A, MIR210HG, GOT2, ANKRD36BP1, NADK, C16orf46, EML2-AS1, LATS1, GLB1, GTF2IRD2P1, ANKRD49, NGLY1, SMPD3, DLL4, GLCCI1, MIR423, ETNK1, ACAD11, KIDINS220, ZNG1F, NEMF, WDFY1, TMEM129, BCAT2, MAPK1IP1L,
LOC643387, NBAS, ATMIN, SNORA3A, ABHD15, L3MBTL2, LOC100147773, HSD17B7, ATAD2B, CORIN, TBX19, SLC35D4, SERGEF, OCIAD1, TIGD4, CCDC61, AMN1, ZNF226, H2AC12, LANCL1, TTC5, AXDND1, AK3, PIWIL4, VPS26C,
ENOPH1, FAM120B, LRPAP1, AKR7L, FREY1, KANSL1L, NF1, STT3B, PPP1R8, ERCC6, NRBF2, LENG9, CNOT6L, ATP5PO, PAFAH1B1, MED31, ZNF548, ACTR10, MAP2K4, SRP14-DT, WDR19, TPGS2, KRABD2, SEC24B, SUCO,
ZNF766, ESCO1, CTSK, LOC100130705, TMEM192, IER5, INTS11, GPR153, ANKAR, ZNF784, TMEM150A, ACSL3, WRAP73, VAPA, ZBED4, PICALM, NRBP1, COQ9, AANAT, UAP1, SF3B6, ST20, MFSD6, ACER2, WWP2,
TMC3, N4BP1, ZNF18, CYP20A1, AAMP, SPACA9, IFT88, EXOC1, CTR9, OARD1, DNAJC16, KHK, FBXO31, HHIPL2, MORC2-AS1, CHURC1, CTRL, ABHD1, C17orf107, UBE4B, ORC2, KCNK7, MEIG1, ANKRA2, ZNF761,
DYRK1A, PI4KAP2, MIR4461, DENND4A, TMEM60, SUZ12, ZNF446, ZNF225, PELI3, FIP1L1, C12orf60, OTX1, KIFAP3, OGFRP1, TRAPPC12, URI1, LDLRAP1, PAQR4, DNAH7, IRF3, YWHAEP1, BIRC2, LOC284023, PAXBP1-AS1, LINC00467,
CASP9, DCAF16, TPM3P9, PDIK1L, MICOS10, POGK, AP5M1, SPAG5-AS1, LOC100129361, ZNF561-AS1, AQP11, WBP11, CUL5, RMRP, PPFIBP2, ABCA11P, LCA5L, KREMEN2, PIGV, SLC66A3, ERVK3-1, ARFGAP3, ROGDI, UFSP2, TTC3,
EBF4, SERAC1, FABP6, EXOC5, SGSM3, CDC73, LOC100652972, SLC35E1, FTO-IT1, TMEM135, KTN1-AS1, SEC24D, UBA3, GFOD2, MAN2B1, WDTC1, PDK1, SBF1, MIR4315-2, TMEM184C, CTBS, CHAF1B, LOC100507501, AP1B1, TTC12,
SKOR1, RBAK-RBAKDN, ELL3, SYNJ1, REPS1, SRSF8, LNPK, JRKL, TAF15, MAX, TRAPPC8, LOC100506713, DTD2, RHBDL1, LARP4, BET1L, PPP3CA-DT, NPAS1, TOR1AIP2, ERN1, PGM2, AFG3L2, PEX11A, INHBE, GATD3,
MATCAP1, LOC100506544, DNAJA2, KCTD5, SNORA41, SENP8, LINC01431, CHN1, PCGF3, CENPL, CBR4, FECH, TMEM200B, DPM3, SCARB2, PIERCE2, PIKFYVE, LOC100131691, FBXL17, C4orf33, PAPSS1, CCT6A3P, CNIH1, PHLPP2, CPD,
CNOT3, ZNF552, CEP76, TAS2R19, WDR31, LOC283922, TMEM80, NEK8, PMS1, MIR3658, C17orf100, RALGPS1, PHAF1, HNRNPA3, TMCO1, GIPR, ZNF814, WNT4, C9orf72, RYBP, PIP4K2B, NAA80, OPA3, IDH3A, DDX47,
CHTF8, SCAMP1-AS1, SEH1L, COXFA4, C18orf32, SCAPER, CBX7, CCDC90B, HSP90AB2P, EIF2AK1, AASDH, ACAT1, OSTC, SUPT7L, MRM2, SFI1, FBXO3, ZFPM1, NAA60, UCHL5, FAM87B, ADH5, ZNF524, RPA3, LINC01588,
TAPT1-AS1, FBXO42, MUC6, TMEM165, SPAST, TMEM91, TMOD4, CEP350, NAGA, OSGEPL1, ITFG1, SPCS3, ZNF587B, THAP9, FTO, ZC3H11A, KREMEN1, MORN1, TMEM50A, PRX, NAPA, TMEM214, LINC00921, ATG9A, VIL1,
NEK7, KDM4C, CISD1, LHX4, CPSF3, SNORD15A, USP47, METTL14, MIR4315-1, MRAP, BBS7, HELQ, CEBPZOS, USP16, EED, HPF1, CCDC192, LOC341056, ZBTB1, IFT38, JAK2, FBXW7, INTS12, LOC100287497, LINC01011,
PUS10, SERTAD3, PTPRCAP, AZI2, RAPGEF2, CATIP, HIKESHI, CNNM3-DT, UBIAD1, APC2, RMND1, SMCHD1, NUDT4B, TAB1, SPDYE3, SNU13, SGO2, TOP1, MFN2, SLC25A17, PAXBP1, OCLM, GALNT1, WDPCP, GPX2,
AMFR, DCAF6, PRMT3, GCH1, WDR75, DNASE1, LOC143666, INPP5F, TOP2B, ACO2, GNPNAT1, OGFOD1, GAS5-AS1, RSKR, INTS10, MAP2K3, ZCCHC2, ADGRG4, FBXO44, MIPEPP3, LIN54, TMEM53, ZBED8, DHRS4L1, ZNF23,
ROM1, KCNN1, APOBR, LOC100379224, PTPN1, DDI2, TOP3A, CPLANE2, FAM76B, SREBF1, TEFM, RFX3, LINC00539, EIF3B, TMEM181, PYROXD1, UBE2G2, EEF1AKMT3, PANX1, ZNF235, STPG1, PRKD2, ACAP1, SLC27A1, HGSNAT,
CTSH, USP42, LOC284009, STIM2, C22orf46P, AURKC, COG3, ZMYM5, LHX4-AS1, TAPT1, DEF8, SMC6, SPATA32, STARD5, ALG12, DYNC2LI1, ZNF17, SNORD73A, CDK11A, RBM45, CATSPERQ, BRMS1L, USP14, CRIPAK, COQ10B,
TMEM126A, TRADD, LOC100287896, MT-TG, TVP23B, TRNAU1AP, ZNF432, DERA, SLC38A7, HMGN1, ACSS2, ADCY10P1, PPP2R5E, POLR3GL, ST7-OT4, ZMYND15, MYCL, ZNF862, KLF3-AS1, DIPK1A, IDS, TMEM9B, UBE2K, PEX12, ZNF416,
GTF3C2, GRHPR, SELENOI, ADI1, SUMO1P3, CCDC9, FBXO8, H3P6, POLR2C, SESTD1, CKMT2-AS1, VAC14-AS1, TBX10, HSDL1, RETREG2, NFE2L2, IFNAR1, KRTCAP3, PDE4DIP, ZNG1A, PDXDC2P, CASKIN1, DNAJC3-DT, TOMM20L, PRPH,
PRKRA, G3BP2, GIT1, PTRHD1, HTR2B, VPS13D, MEIS1, FUT8-AS1, RPLP0P2, RNU2-1, GMPPA, EIF5AL1, NDRG3, GABPA, INTS15, XTBD1, AMH, TRAPPC6A, MRPL44, CARD8-AS1, RFFL, GSEC, MPHOSPH8, MT-TK, SUN1,
SERPINI1, EIPR1, MTERF2, USP37, ST13, COBLL1, ZNF580, MPZL1, STK4-DT, CES2, HPS5, SLC30A9, DTNB, TSEN34, CEP104, PSMG3-AS1, ZNF224, DNAJC28, METTL27, VPS35, CLCN3, SLC9A8, CFAP53, LOC400099, SULT1A3,
RBBP5, CRYZL1, NPHP3, FAM185A, ELK4, HTT, CCDC126, PRMT7, DNAJB14, DHRS7, LOC100128288, PDK3, ZBED11, LOC100506679, TAF1A-AS1, RRM2, RDH11, MTHFD2L, ITGB1BP1, SGK3, C1orf54, RINL, MTHFSD, CATSPERZ, MIR497HG,
SMIM11, ARRDC3-AS1, SUPT6H, NFATC3, MGST3, EMILIN1, OLA1, LOC642236, TRIM68, DCAF12, H2AC20, OSTF1, TET2, IQCE, RNF216, AVL9, E2F6, PHF7, EPM2A, HAUS3, XBP1, GRHL1, ANKRD34A, REEP3, PIGO,
ATP5PF, COX4I1, LOC654841, CEP295, TUG1, CHLSN, CATSPERG, DEPDC4, SNORA18, SNHG9, KCNIP4, LONRF1, NSF, LRBA, WDR20, CYLD, GBA2, ST7-AS2, DNAAF1, SMIM19, ASNSD1, KIAA0586, TBC1D17, SCRN3, CLYBL,
APTR, CYP4V2, NOL10, MAEA, FNIP2, CARF, AJM1, NDUFA6, TENT4B, ANXA9
